Organism: Homo sapiens
Source: Enrichr library PheWeb 2019
Set type: genes mapped to variants associated with a trait
Resource: http://pheweb.sph.umich.edu/

Genes (25):
F7, DSC3, CXCR4, FGF9, ANXA1, ABRAXAS2, BASP1, MEIS1, LGI2, SLC10A2, SP3, KLHL14, RP11-680G10.1, MCF2L, LACTBL1, ARVCF, SUSD4, TMEM132C, EEF1G, OLFM2, CNTNAP2, MIR3654, BHLHE23, ARHGEF7, SCNN1B

Gene set: Cancer of urinary organs (incl. kidney and bladder)
